LINC02448
Homo sapiens, Enrichr library lncHUB lncRNA Co-Expression

Set type: genes whose expression correlates most with the named gene across public RNA-seq samples
Resource: https://amp.pharm.mssm.edu/lnchub/

Genes (100):
- A2ML1 (alpha-2-macroglobulin like 1)
- ALOX12B (arachidonate 12-lipoxygenase, 12R type)
- BDKRB2 (bradykinin receptor B2)
- BICD2 (BICD cargo adaptor 2)
- CAPNS2 (calpain small subunit 2)
- CARD6 (caspase recruitment domain family member 6)
- CENPP (centromere protein P)
- CERS3 (ceramide synthase 3)
- CFD (complement factor D)
- CLTB (clathrin light chain B)
- CNOT2 (CCR4-NOT transcription complex subunit 2)
- CRYBG2 (crystallin beta-gamma domain containing 2)
- CSTA (cystatin A)
- CSTB (cystatin B)
- CTDSP2 (CTD small phosphatase 2)
- CYSRT1 (cysteine rich tail 1)
- DCN (decorin)
- DENND2C (DENN domain containing 2C)
- DSC2 (desmocollin 2)
- DSG3 (desmoglein 3)
- DUSP7 (dual specificity phosphatase 7)
- DYNLT2 (dynein light chain Tctex-type 2)
- EPHA2 (EPH receptor A2)
- EXOC1L (exocyst complex component 1 like)
- GJB3 (gap junction protein beta 3)
- GJB5 (gap junction protein beta 5)
- GLTP (glycolipid transfer protein)
- GNA15 (G protein subunit alpha 15)
- IL1RN (interleukin 1 receptor antagonist)
- IPPK (inositol-pentakisphosphate 2-kinase)
- IVL (involucrin)
- KCNMB4 (potassium calcium-activated channel subfamily M regulatory beta subunit 4)
- KLF3 (KLF transcription factor 3)
- KLF4 (KLF transcription factor 4)
- KLK13 (kallikrein related peptidase 13)
- KRT6A (keratin 6A)
- LAD1 (ladinin 1)
- LY6D (lymphocyte antigen 6 family member D)
- LYPD3 (LY6/PLAUR domain containing 3)
- MEDAG (mesenteric estrogen dependent adipogenesis)
- METRNL (meteorin like, glial cell differentiation regulator)
- MXD1 (MAX dimerization protein 1)
- NIBAN2 (niban apoptosis regulator 2)
- OSTF1 (osteoclast stimulating factor 1)
- PALM (paralemmin)
- PCSK5 (proprotein convertase subtilisin/kexin type 5)
- PERP (p53 apoptosis effector related to PMP22)
- PGLYRP3 (peptidoglycan recognition protein 3)
- PITX1 (paired like homeodomain 1)
- PKP3 (plakophilin 3)
- PRSS22 (serine protease 22)
- PRSS27 (serine protease 27)
- PTX3 (pentraxin 3)
- RAET1E (retinoic acid early transcript 1E)
- RAET1L (retinoic acid early transcript 1L)
- RHBDL2 (rhomboid like 2)
- RHOV (ras homolog family member V)
- RNF222 (ring finger protein 222)
- RNF39 (ring finger protein 39)
- S100A14 (S100 calcium binding protein A14)
- S100A16 (S100 calcium binding protein A16)
- S100A8 (S100 calcium binding protein A8)
- S100A9 (S100 calcium binding protein A9)
- SACK1A (scaffolding CK1 anchoring protein A)
- SACK1C (scaffolding CK1 anchoring protein C)
- SACK1G (scaffolding CK1 anchoring protein G)
- SDCBP2 (syndecan binding protein 2)
- SERPINB13 (serpin family B member 13)
- SERPINB2 (serpin family B member 2)
- SERPINB5 (serpin family B member 5)
- SFN (stratifin)
- SLC6A14 (solute carrier family 6 member 14)
- SOWAHC (sosondowah ankyrin repeat domain family member C)
- SPINK5 (serine peptidase inhibitor Kazal type 5)
- SPRR1A (small proline rich protein 1A)
- SPRR1B (small proline rich protein 1B)
- SPRR2A (small proline rich protein 2A)
- SPRR2B (small proline rich protein 2B)
- SPRR2D (small proline rich protein 2D)
- SPRR2E (small proline rich protein 2E)
- SPRR3 (small proline rich protein 3)
- SULT2B1 (sulfotransferase family 2B member 1)
- TAAR8 (trace amine associated receptor 8)
- TBC1D15 (TBC1 domain family member 15)
- TCF21 (transcription factor 21)
- TGM1 (transglutaminase 1)
- TGM5 (transglutaminase 5)
- THAP2 (THAP domain containing 2)
- TMEM154 (transmembrane protein 154)
- TMEM40 (transmembrane protein 40)
- TMOD3 (tropomodulin 3)
- TMPRSS11A (transmembrane serine protease 11A)
- TMPRSS11D (transmembrane serine protease 11D)
- TMPRSS11E (transmembrane serine protease 11E)
- TMPRSS11F (transmembrane serine protease 11F)
- TRIM29 (tripartite motif containing 29)
- TRIM7 (tripartite motif containing 7)
- TTC22 (tetratricopeptide repeat domain 22)
- ZNF185 (zinc finger protein 185 with LIM domain)
- ZNF750 (zinc finger protein 750)
